spinal cord (part 3 of 13)
Mus musculus, Alliance of Genome Resources curated wild-type expression

Identifier: EMAPA:17577
Parent terms: part of central nervous system
Child terms with annotated genes: spinal cord floor plate (170); spinal cord lateral wall (1564); spinal cord roof plate (63); tail spinal cord (23); spinal cord meninges (141); spinal cord lumen (5); spinal cord central canal (38); spinal cord ependymal layer (7); spinal cord gray matter (279); spinal cord vascular element (22); spinal cord white matter (102); spinal cord region (164); cauda equina (4); spinal cord column (14)
Aspect: anatomical structure
Further genes annotated only to more specific terms: 707

Genes expressed here, continued:
- Syt4: (TS22, RNA in situ) PMID:14681479
- Adgra1: (TS28, knock-in reporter) PMID:24194600
- Pfkm: (TS22, RNA in situ) PMID:14681479; (TS22, RNA in situ) PMID:17626619
- Pax3: (TS20, immunohistochemistry) PMID:17111379; (TS20, immunohistochemistry) PMID:16029418; 8 more
- Epb41l4a: (TS28, knock-in reporter) PMID:24194600
- Ssbp3: (TS28, RNA in situ) PMID:16602821; (TS20, immunohistochemistry) PMID:26965372; 2 more
- Gjc3: (TS28, northern) PMID:11501764
- Pold2: (TS28, knock-in reporter) PMID:24194600
- Slc32a1 (solute carrier family 32 (GABA vesicular transporter), member 1): (TS20, western) PMID:22695116; (TS23, RNA in situ) PMID:21267068; 8 more
- S1pr5: (TS23, RNA in situ) PMID:16602821; (TS28, RNA in situ) PMID:16602821
- Mrpl49 (mitochondrial ribosomal protein L49): (TS28, RNA in situ) PMID:16602821; (TS23, RNA in situ) PMID:16602821
- Sox13: (TS23, immunohistochemistry) PMID:15896852; (TS21, immunohistochemistry) PMID:15896852
- Srgap1: (TS23, RNA in situ) PMID:11672528; (TS21, RNA in situ) PMID:19137586; 1 more
- Nck2 (non-catalytic region of tyrosine kinase adaptor protein 2): (TS23, RNA in situ) PMID:16602821; (TS28, RNA in situ) PMID:16602821
- Ryk: (TS28, RT-PCR); (TS22, RNA in situ) PMID:14681479
- Adamts4: (TS28, knock-in reporter); (TS28, knock-in reporter) PMID:24194600; 1 more
- Macroh2a1: (TS28, RNA in situ) PMID:16602821; (TS23, RNA in situ) PMID:16602821; 1 more
- Fmnl3 (formin-like 3): (TS28, knock-in reporter) PMID:24194600
- Zcchc17: (TS21, RNA in situ) PMID:16033648; (TS27, RNA in situ) PMID:16033648
- Cep126 (centrosomal protein 126): (TS28, knock-in reporter) PMID:24194600
- Pde4b (phosphodiesterase 4B, cAMP specific): (TS22, RNA in situ) PMID:14681479
- Myrip: (TS28, knock-in reporter) PMID:24194600
- Mafk: (TS27, RNA in situ) PMID:15618518; (TS21, RT-PCR) PMID:11025215
- Panx2 (pannexin 2): (TS28, knock-in reporter) PMID:24194600
- Ppargc1a: (TS21, RNA in situ) PMID:16033648; (TS27, RNA in situ) PMID:16033648
- Serf2 (small EDRK-rich factor 2): (TS28, knock-in reporter) PMID:24194600
- Dync1i1: (TS28, RT-PCR) PMID:20657784; (TS25, RT-PCR) PMID:20657784
- Yy2: (TS28, RT-PCR) PMID:27791185
- Sema4a: (TS23, RNA in situ) PMID:7748561; (TS23, RNA in situ) PMID:16602821; 1 more
- Spock1: (TS22, RNA in situ) PMID:10640720; (TS23, RNA in situ) PMID:21267068; 2 more
- Bmper: (TS20, RNA in situ) PMID:19026994
- Ltbp3: (TS21, RNA in situ) PMID:7730318; (TS24, RNA in situ) PMID:7730318
- Hnrnpk: (TS21, RNA in situ) PMID:16033648; (TS27, RNA in situ) PMID:16033648
- Plp1: (TS24, RNA in situ) PMID:32266943; (TS24, RNA in situ) PMID:15880651; 22 more
- Atp1b2: (TS22, RNA in situ) PMID:14681479
- Nefh: (TS23, RT-PCR) PMID:8793115; (TS26, immunohistochemistry) PMID:12895513; 11 more
- Cdk5rap2: (TS28, RNA in situ) PMID:16602821; (TS23, RNA in situ) PMID:16602821
- Retsat: (TS28, knock-in reporter) PMID:24194600
- Wbp1l: (TS28, knock-in reporter) PMID:24194600
- Paox: (TS23, RNA in situ) PMID:16602821; (TS28, RNA in situ) PMID:16602821
- Tial1: (TS27, RNA in situ) PMID:16033648; (TS21, RNA in situ) PMID:16033648
- Lrrc3: (TS22, RNA in situ) PMID:14681479
- Pmpcb: (TS28, knock-in reporter) PMID:24194600
- Mak16: (TS21, RNA in situ) PMID:16033648; (TS27, RNA in situ) PMID:16033648
- Aifm2: (TS28, RNA in situ) PMID:16602821; (TS23, RNA in situ) PMID:16602821
- Cat: (TS24, immunohistochemistry) PMID:25975898; (TS22, RNA in situ) PMID:14681479
- Llgl1 (LLGL1 scribble cell polarity complex component): (TS21, RNA in situ) PMID:15618518; (TS22, RNA in situ) PMID:14681479; 3 more
- Hnf1b: (TS27, RNA in situ) PMID:15618518; (TS22, RNA in situ) PMID:14681479; 1 more
- Pcsk1: (TS22, RNA in situ) PMID:14681479
- Tcf25: (TS26, RNA in situ) PMID:12107429
- 9530018H14Rik: (TS21, RNA in situ) PMID:26633036
- Gmps (guanine monophosphate synthetase): (TS22, RNA in situ) PMID:14681479
- Slc75a1: (TS28, knock-in reporter) PMID:24194600
- Cul4a: (TS28, knock-in reporter) PMID:24194600
- Med15: (TS28, RT-PCR) PMID:14614146
- Pitx2: (TS23, RNA in situ) PMID:21267068; (TS21, RNA in situ) PMID:15618518; 3 more
- Aurkb: (TS28, RT-PCR)
- Nos3: (TS20, RT-PCR) PMID:17954614; (TS28, RT-PCR)
- Cd79b: (TS28, RT-PCR)
- Lmod3: (TS23, RNA in situ) PMID:21267068
- Epha1: (TS23, RNA in situ) PMID:16602821; (TS28, RNA in situ) PMID:16602821
- Wsb1: (TS23, RNA in situ) PMID:21267068; (TS20, RNA in situ) PMID:19243017
- Phyhipl: (TS23, RNA in situ) PMID:21267068
- Slc4a3: (TS22, RNA in situ) PMID:14681479
- Dvl1: (TS23, RNA in situ) PMID:16602821; (TS23, RNA in situ) PMID:21267068; 1 more
- Thbs4: (TS28, RT-PCR)
- Slc12a4: (TS20, RNA in situ) PMID:11395011; (TS26, RNA in situ) PMID:11395011
- Rev3l: (TS22, RNA in situ) PMID:26068067; (TS22, RNA in situ) PMID:14681479; 2 more
- F2r (coagulation factor II thrombin receptor): (TS27, RT-PCR) PMID:10952021; (TS28, western) PMID:10952021; 4 more
- Scd2: (TS22, RNA in situ) PMID:14681479
- Scrn1: (TS28, RNA in situ) PMID:16602821; (TS23, RNA in situ) PMID:16602821
- Pwp2: (TS22, RNA in situ) PMID:12466854
- Naip4: (TS22, RT-PCR) PMID:11030753; (TS28, RT-PCR) PMID:11030753; 1 more
- Dok4: (TS23, RNA in situ) PMID:16602821; (TS28, RNA in situ) PMID:16602821
- Acot1: (TS22, RNA in situ) PMID:14681479
- Hsp90ab1: (TS28, RNA in situ) PMID:16602821; (TS23, RNA in situ) PMID:16602821
- Ccl17 (C-C motif chemokine ligand 17): (TS23, RNA in situ) PMID:16602821; (TS28, RNA in situ) PMID:16602821
- Sost: (TS20, knock-in reporter) PMID:23994639
- Ndufab1: (TS22, RNA in situ) PMID:14681479
- Ntmt1: (TS20, RNA in situ) PMID:39349721; (TS21, RNA in situ) PMID:39349721
- Pip5k1a: (TS22, RNA in situ) PMID:14681479
- Uncx: (TS22, RNA in situ) PMID:14681479; (TS28, RNA in situ) PMID:16602821; 1 more
- H2-DMa: (TS28, RT-PCR)
- Ndufa13: (TS23, RNA in situ) PMID:16602821; (TS28, RNA in situ) PMID:16602821; 1 more
- Gabra3: (TS28, RT-PCR)
- Thbs1: (TS28, knock-in reporter) PMID:24194600
- Ca8: (TS22, RNA in situ) PMID:14681479; (TS28, RNA in situ) PMID:16602821
- Mgat3: (TS22, RNA in situ) PMID:14681479
- Washc3: (TS23, RNA in situ) PMID:16602821; (TS28, knock-in reporter) PMID:24194600; 1 more
- Atp6v1d: (TS22, RNA in situ) PMID:14681479
- Frs2: (TS28, knock-in reporter) PMID:24194600; (TS22, RNA in situ) PMID:15094036
- Zfp580: (TS28, knock-in reporter) PMID:24194600
- Mdh1: (TS22, RNA in situ) PMID:14681479
- Gsta1: (TS22, RNA in situ) PMID:14681479
- Scly: (TS22, RNA in situ) PMID:14681479
- Mbd5: (TS23, knock-in reporter) PMID:25001218
- Pi4ka: (TS22, RNA in situ) PMID:14681479; (TS28, knock-in reporter) PMID:24194600
- Naip2: (TS28, RT-PCR) PMID:11030753; (TS22, RT-PCR) PMID:11030753; 1 more
- Plcb4 (phospholipase C, beta 4): (TS22, RNA in situ) PMID:14681479; (TS28, knock-in reporter) PMID:24194600
- Lpcat3: (TS22, RNA in situ) PMID:14681479
- Cd59a: (TS23, RNA in situ) PMID:21267068
- Rps27: (TS28, RNA in situ) PMID:16602821; (TS23, RNA in situ) PMID:16602821
- Mapre1: (TS28, RT-PCR)
- Zbed6: (TS23, RNA in situ) PMID:21267068
- Cspg4: (TS23, immunohistochemistry) PMID:11329183; (TS27, immunohistochemistry) PMID:11329183; 6 more
- Cer1: (TS22, RNA in situ) PMID:17953485; (TS22, RNA in situ) PMID:14681479
- Nav1: (TS21, RNA in situ) PMID:15797708; (TS23, RNA in situ) PMID:21267068; 1 more
- Mrpl39 (mitochondrial ribosomal protein L39): (TS22, RNA in situ) PMID:12466854
- Dlg4: (TS23, RNA in situ) PMID:21267068; (TS23, RNA in situ) PMID:16602821; 2 more
- Ncam2: (TS23, immunohistochemistry) PMID:25826454; (TS24, immunohistochemistry) PMID:25826454; 5 more
- Nrbp2: (TS28, knock-in reporter) PMID:24194600
- Prdx1: (TS28, western) PMID:25975898; (TS26, immunohistochemistry) PMID:25975898; 5 more
- Slc19a1: (TS22, RNA in situ) PMID:12466854; (TS22, RNA in situ) PMID:14681479
- Neurod4: (TS21, RNA in situ) PMID:15618518; (TS22, RNA in situ) PMID:14681479; 2 more
- Dnm3: (TS21, RT-PCR) PMID:10398046; (TS27, RT-PCR) PMID:10398046
- Stx3: (TS28, RNA in situ) PMID:16602821; (TS23, RNA in situ) PMID:16602821; 1 more
- Csad: (TS27, RNA in situ) PMID:16033648; (TS21, RNA in situ) PMID:16033648
- Mapt: (TS23, RNA in situ) PMID:21267068; (TS26, western) PMID:11085878
- Bex2: (TS23, RNA in situ) PMID:21267068
- Tada1: (TS28, knock-in reporter) PMID:24194600
- Dubr: (TS27, RT-PCR) PMID:36417851
- Bloc1s2: (TS28, knock-in reporter) PMID:24194600
- Slc39a8: (TS23, RNA in situ) PMID:21267068
- Mrps17: (TS21, RNA in situ) PMID:15618518; (TS27, RNA in situ) PMID:15618518
- Rn7sk: (TS21, RNA in situ) PMID:16033648; (TS27, RNA in situ) PMID:16033648
- Fgf13: (TS26, RNA in situ) PMID:10644718; (TS20, RNA in situ) PMID:10644718; 3 more
- Gmpr: (TS22, RNA in situ) PMID:14681479
- A130023I24Rik: (TS23, RNA in situ) PMID:21267068
- Bzw2: (TS28, knock-in reporter) PMID:24194600
- Marf1: (TS21, RNA in situ) PMID:16033648
- Kbtbd11: (TS23, RNA in situ) PMID:21267068
- Dnaaf4: (TS28, knock-in reporter) PMID:24194600
- Fkbpl: (TS28, knock-in reporter) PMID:24194600
- Mtf1: (TS28, knock-in reporter) PMID:24194600
- Adcy7: (TS28, RT-PCR); (TS22, RNA in situ) PMID:14681479
- Glud1: (TS23, RNA in situ) PMID:16602821; (TS22, RNA in situ) PMID:14681479; 1 more
- Invs: (TS23, RNA in situ) PMID:21267068
- Rbm4b: (TS27, RNA in situ) PMID:16033648; (TS28, knock-in reporter) PMID:24194600
- Tmed10: (TS28, knock-in reporter) PMID:24194600
- Cfdp1: (TS23, RNA in situ) PMID:16602821; (TS28, RNA in situ) PMID:16602821
- Tenm3: (TS22, RNA in situ) PMID:14681479; (TS20, RNA in situ) PMID:12915301
- Acadm: (TS28, RNA in situ) PMID:16602821; (TS23, RNA in situ) PMID:16602821; 2 more
- Poc5: (TS23, RNA in situ) PMID:21267068
- C130057M05Rik: (TS28, RNA in situ) PMID:16602821; (TS23, RNA in situ) PMID:16602821
- Pnn: (TS20, immunohistochemistry) PMID:16427813; (TS24, immunohistochemistry) PMID:16427813; 3 more
- Sema4g: (TS23, RNA in situ) PMID:21267068; (TS22, RNA in situ) PMID:10495281
- Tcaf1: (TS23, RNA in situ) PMID:21267068
- Odc1: (TS22, RNA in situ) PMID:14681479; (TS28, RNA in situ) PMID:16602821; 2 more
- Shisa4: (TS28, knock-in reporter) PMID:24194600; (TS22, RNA in situ) PMID:17481602
- Prkn: (TS28, western) PMID:11675120; (TS23, RNA in situ) PMID:16602821; 3 more
- Zdhhc8: (TS28, RT-PCR) PMID:14614146
- Btg3: (TS22, RNA in situ) PMID:12466854; (TS28, RNA in situ) PMID:16602821; 1 more
- Bkgd: (TS23, RNA in situ) PMID:21267068
- Tlcd5: (TS28, knock-in reporter) PMID:24194600
- Grm8: (TS28, RNA in situ) PMID:16602821; (TS28, RT-PCR); 1 more
- Caprin1: (TS28, RNA in situ) PMID:16602821; (TS23, RNA in situ) PMID:16602821
- Tia1: (TS26, RNA in situ) PMID:8759725; (TS24, RNA in situ) PMID:8759725; 4 more
- Pde11a: (TS22, RNA in situ) PMID:14681479
- Phf24 (PHD finger protein 24): (TS28, RNA in situ) PMID:16602821; (TS23, RNA in situ) PMID:16602821; 1 more
- Zic2: (TS28, RT-PCR)
- Kifc5b: (TS22, RNA in situ) PMID:14681479
- Irx6: (TS21, RNA in situ) PMID:15618518; (TS20, RNA in situ) PMID:11520674
- Prkcd: (TS23, RNA in situ) PMID:16602821; (TS28, RNA in situ) PMID:16602821; 3 more
- Pkd2l1: (TS23, RNA in situ) PMID:21267068
- Kdm4b: (TS23, RNA in situ) PMID:21267068; (TS21, RNA in situ) PMID:15618518
- Dusp6 (dual specificity phosphatase 6): (TS28, RNA in situ) PMID:16602821; (TS20, RNA in situ) PMID:12128234; 1 more
- Wnt8a (WNT family member 8A): (TS22, RNA in situ) PMID:14681479; (TS23, RNA in situ) PMID:21267068
- Thada: (TS28, knock-in reporter) PMID:24194600
- Plagl1 (pleiomorphic adenoma gene-like 1): (TS23, RNA in situ) PMID:16602821; (TS28, RNA in situ) PMID:16602821; 2 more
- Ttc4 (tetratricopeptide repeat domain 4): (TS23, RNA in situ) PMID:21267068
- Dtna: (TS20, immunohistochemistry) PMID:15261837; (TS23, RNA in situ) PMID:16602821; 3 more
- Adk: (TS28, RT-PCR)
- Dzank1: (TS28, knock-in reporter) PMID:24194600
- Snx27: (TS28, knock-in reporter) PMID:24194600
- Thra: (TS27, RNA in situ) PMID:15618518; (TS28, knock-in reporter) PMID:24194600; 2 more
- Atp5po: (TS28, knock-in reporter) PMID:24194600; (TS22, RNA in situ) PMID:12466854; 1 more
- Cadm4: (TS27, RNA in situ) PMID:25826454; (TS23, RNA in situ) PMID:25826454; 2 more
- Ppp2cb (protein phosphatase 2 (formerly 2A), catalytic subunit, beta isoform): (TS28, western) PMID:23462102; (TS28, RNA in situ) PMID:16602821; 2 more
- Nuf2: (TS22, RNA in situ) PMID:14681479
- Tmtc3 (transmembrane and tetratricopeptide repeat containing 3): (TS28, knock-in reporter) PMID:24194600
- Cacna2d3: (TS28, RT-PCR)
- Psmb1: (TS28, RNA in situ) PMID:16602821; (TS23, RNA in situ) PMID:16602821
- Nmt2: (TS21, RNA in situ) PMID:15753093
- Naip5: (TS27, RT-PCR) PMID:11030753; (TS28, RNA in situ) PMID:16602821; 3 more
- Lamb3: (TS28, RT-PCR); (TS28, RNA in situ) PMID:16602821; 1 more
- Chrm3: (TS22, RNA in situ) PMID:14681479; (TS28, RNA in situ) PMID:16602821; 1 more
- Hgs: (TS28, western) PMID:26115514; (TS28, RT-PCR) PMID:26115514
- Ctsl: (TS28, RNA in situ) PMID:16602821; (TS23, RNA in situ) PMID:16602821
- Mrpl58 (mitochondrial ribosomal protein L58): (TS28, RNA in situ) PMID:16602821; (TS23, RNA in situ) PMID:16602821; 1 more
- Sppl3: (TS23, RNA in situ) PMID:16602821; (TS28, RNA in situ) PMID:16602821
- Tspan13: (TS23, RNA in situ) PMID:21267068
- Hnf4a (hepatic nuclear factor 4, alpha): (TS22, RNA in situ) PMID:14681479
- Thumpd3: (TS27, RNA in situ) PMID:16033648; (TS21, RNA in situ) PMID:16033648
- Trip6: (TS24, RNA in situ) PMID:10826496
- Kmt5b: (TS24, RNA in situ) PMID:36897941; (TS23, RNA in situ) PMID:36897941; 1 more
- Dusp7: (TS22, RNA in situ) PMID:14681479
- Meis1: (TS21, RNA in situ) PMID:15618518; (TS20, RNA in situ) PMID:18691704; 3 more
- Rbmxl2: (TS21, RNA in situ) PMID:16033648; (TS27, RNA in situ) PMID:16033648
- Pcnx3: (TS28, knock-in reporter) PMID:24194600
- Cfap100: (TS22, RNA in situ) PMID:15953540
- Ippk: (TS28, knock-in reporter) PMID:24194600; (TS22, RNA in situ) PMID:14681479
- Spred2: (TS21, knock-in reporter) PMID:20882678; (TS20, knock-in reporter) PMID:20882678
- Vil1: (TS28, RT-PCR)
- Slc27a1: (TS22, RNA in situ) PMID:14681479
- Arhgap12: (TS23, RNA in situ) PMID:21267068
- Esr1: (TS27, RNA in situ) PMID:15618518; (TS28, RT-PCR); 3 more
- Ndfip1: (TS28, western) PMID:30893602; (TS20, immunohistochemistry) PMID:30893602; 1 more
- Opalin: (TS28, immunohistochemistry) PMID:18490449
- Ift56: (TS20, immunohistochemistry) PMID:35210288
- Barhl2: (TS22, RNA in situ) PMID:15788459; (TS22, RNA in situ) PMID:14681479
- Malat1: (TS23, RNA in situ) PMID:16602821; (TS28, RT-PCR) PMID:28819115; 1 more
- Neurl1b: (TS21, RNA in situ) PMID:19723503; (TS28, RT-PCR) PMID:19723503
- Lpp: (TS28, knock-in reporter) PMID:24194600
- Celsr3: (TS23, RNA in situ) PMID:16602821; (TS23, RNA in situ) PMID:21267068; 1 more
- Opcml: (TS27, RNA in situ) PMID:34599206; (TS28, RNA in situ) PMID:34599206; 2 more
- Clstn1: (TS28, RNA in situ) PMID:16602821; (TS23, RNA in situ) PMID:16602821
- Pla2g2c: (TS28, RT-PCR)
- Caml: (TS28, RNA in situ) PMID:16602821; (TS23, RNA in situ) PMID:16602821
- B3galt5: (TS28, RT-PCR); (TS28, knock-in reporter)
- Zbtb18: (TS27, RNA in situ) PMID:15618518; (TS23, RNA in situ) PMID:16602821; 3 more
- Phox2a: (TS27, RNA in situ) PMID:15618518; (TS21, RNA in situ) PMID:15618518; 5 more
- Fbxl22: (TS28, knock-in reporter) PMID:24194600; (TS23, RNA in situ) PMID:21267068
- Sbno1: (TS28, knock-in reporter) PMID:24194600
- Cdc42ep1: (TS28, RNA in situ) PMID:16602821; (TS23, RNA in situ) PMID:16602821
- Fig4: (TS23, western) PMID:22157617; (TS28, western) PMID:22157617; 3 more
- Zfp207: (TS28, knock-in reporter) PMID:24194600; (TS28, RNA in situ) PMID:16602821; 1 more
- Mkrn3: (TS23, RNA in situ) PMID:21267068
- Tcf7: (TS23, RNA in situ) PMID:21267068; (TS22, RNA in situ) PMID:14681479; 1 more
- Vdac1: (TS28, western) PMID:19646951; (TS28, western) PMID:31199454; 3 more
- 4833439L19Rik: (TS23, RNA in situ) PMID:16602821; (TS28, RNA in situ) PMID:16602821
- Rab27b: (TS28, knock-in reporter) PMID:24194600
- Lrfn1: (TS23, RNA in situ) PMID:25826454
- Taok1: (TS23, RNA in situ) PMID:21267068
- Csnk2a1: (TS28, RT-PCR); (TS23, RNA in situ) PMID:21267068; 3 more
- Trim62: (TS23, RNA in situ) PMID:21267068; (TS21, RNA in situ) PMID:15618518
- Klhdc7a: (TS28, knock-in reporter) PMID:24194600
- Pgk1: (TS22, RNA in situ) PMID:17626619; (TS22, RNA in situ) PMID:14681479
- Ccdc182: (TS20, RNA in situ) PMID:19301398
- Avpr2: (TS28, RNA in situ) PMID:16602821; (TS23, RNA in situ) PMID:16602821
- Pygl: (TS22, RNA in situ) PMID:14681479
- Gabrb1: (TS22, RNA in situ) PMID:14681479; (TS22, RNA in situ) PMID:17953485; 1 more
- Apod: (TS23, RNA in situ) PMID:16602821; (TS28, RNA in situ) PMID:16602821
- Myo5a: (TS23, RNA in situ) PMID:21267068; (TS23, RNA in situ) PMID:16602821; 1 more
- Myt1: (TS26, knock-in reporter) PMID:21267777; (TS21, RNA in situ) PMID:15618518; 1 more
- Snap25: (TS28, RNA in situ) PMID:16602821; (TS23, RNA in situ) PMID:16602821; 1 more
- R3hdm1: (TS28, knock-in reporter) PMID:24194600
- Mturn: (TS22, RNA in situ) PMID:24095902
- Ror1: (TS22, RNA in situ) PMID:14681479
- Sox11: (TS22, immunohistochemistry) PMID:20646169; (TS28, RT-PCR); 14 more
- Tor1aip2: (TS27, western) PMID:16364897; (TS20, western) PMID:16364897; 3 more
- Cnot7: (TS23, RNA in situ) PMID:21267068
- Rfc1: (TS27, RNA in situ) PMID:15618518; (TS21, RNA in situ) PMID:15618518
- Lrrn1: (TS23, RNA in situ) PMID:25826454; (TS21, RNA in situ) PMID:15890332
- Pbrm1: (TS27, immunohistochemistry) PMID:37371026; (TS24, immunohistochemistry) PMID:37371026; 1 more
- Pde7b: (TS23, RNA in situ) PMID:16602821; (TS22, RNA in situ) PMID:14681479; 1 more
- Ube3b: (TS22, RNA in situ) PMID:14681479
- Ramp1: (TS28, knock-in reporter) PMID:24194600
- Dip2a: (TS28, RT-PCR) PMID:20861081; (TS28, knock-in reporter) PMID:26605542; 1 more
- Zbtb7a: (TS21, RNA in situ) PMID:15618518; (TS27, RNA in situ) PMID:15618518
- Celf2: (TS23, RNA in situ) PMID:16602821; (TS23, RNA in situ) PMID:21267068; 4 more
- Pole3: (TS21, RNA in situ) PMID:15618518; (TS22, RNA in situ) PMID:14681479; 1 more
- Id2: (TS27, RNA in situ) PMID:15618518; (TS27, RNA in situ) PMID:19741146; 6 more
- Pik3ca (phosphatidylinositol-4,5-bisphosphate 3-kinase catalytic subunit alpha): (TS22, RNA in situ) PMID:14681479
- Ppt2: (TS28, knock-in reporter) PMID:24194600
- Rps6ka2 (ribosomal protein S6 kinase A2): (TS22, RNA in situ) PMID:14681479
- Get1: (TS23, RNA in situ) PMID:21267068; (TS22, RNA in situ) PMID:12466854; 1 more
- Pdss2: (TS28, knock-in reporter) PMID:24194600
- Adcy5: (TS22, RNA in situ) PMID:14681479; (TS28, RT-PCR)
- Fosb: (TS27, RNA in situ) PMID:15618518
- Th: (TS21, immunohistochemistry) PMID:15253936; (TS23, RNA in situ) PMID:16602821; 1 more
- Chpt1: (TS28, knock-in reporter) PMID:24194600
- Rbm14: (TS21, RNA in situ) PMID:16033648; (TS27, RNA in situ) PMID:16033648
- Hs3st3b1: (TS22, RNA in situ) PMID:14681479
- Coq2: (TS28, knock-in reporter) PMID:24194600
- Trip4: (TS25, RNA in situ) PMID:26924529
- Atcay: (TS23, RNA in situ) PMID:21267068
- Ckb: (TS22, RNA in situ) PMID:14681479; (TS22, RNA in situ) PMID:10417818; 3 more
- Bcat1: (TS22, RNA in situ) PMID:14681479; (TS23, RNA in situ) PMID:21267068
- Nat1: (TS28, knock-in reporter) PMID:24194600; (TS21, immunohistochemistry) PMID:9839355
- Gripap1: (TS23, RNA in situ) PMID:21267068
- AU021063: (TS23, RNA in situ) PMID:21267068
- Ppp2r2d (protein phosphatase 2, regulatory subunit B, delta): (TS28, RNA in situ) PMID:16602821; (TS23, RNA in situ) PMID:16602821
- Zfp972: (TS23, RNA in situ) PMID:21267068
- Plpp3: (TS28, knock-in reporter) PMID:24194600; (TS20, immunohistochemistry) PMID:19123136; 1 more
- Ppp1r1c: (TS20, RNA in situ) PMID:19243017
- Tfip11: (TS23, RNA in situ) PMID:21267068
- Rec8: (TS22, RNA in situ) PMID:14681479
- Cabp1: (TS28, knock-in reporter) PMID:24194600
- Pdha1: (TS22, RNA in situ) PMID:14681479
- Sp4: (TS24, RNA in situ) PMID:8660867
- Chek2: (TS28, knock-in reporter) PMID:24194600
- 4930507D05Rik: (TS28, RNA in situ) PMID:16602821; (TS23, RNA in situ) PMID:16602821
- Aard: (TS28, knock-in reporter) PMID:24194600
- Jhy: (TS23, RNA in situ) PMID:21267068
- Sema4c: (TS27, RNA in situ) PMID:7656991
- Hoxa9: (TS22, RNA in situ) PMID:14681479; (TS20, northern) PMID:2891029; 6 more
- Setdb1: (TS23, RNA in situ) PMID:16602821; (TS28, RNA in situ) PMID:16602821
- Akr1a1: (TS22, RNA in situ) PMID:14681479
- Slc7a14: (TS28, RT-PCR) PMID:24670872; (TS23, RNA in situ) PMID:16602821; 1 more
- Zrsr2-ps1 (zinc finger (CCCH type), RNA binding motif and serine/arginine rich 2, pseudogene 1): (TS27, RNA in situ) PMID:16033648; (TS21, RNA in situ) PMID:16033648
- Asrgl1: (TS22, RNA in situ) PMID:14681479
- Napa: (TS28, RNA in situ) PMID:16602821; (TS20, RNA in situ) PMID:8013662; 2 more
- Tom1l1: (TS24, RNA in situ) PMID:27881777
- Kmo: (TS22, RNA in situ) PMID:14681479
- A1cf: (TS27, RNA in situ) PMID:16033648; (TS21, RNA in situ) PMID:16033648
- Kcnab3: (TS28, RNA in situ) PMID:16602821; (TS23, RNA in situ) PMID:16602821
- Pcdhb11: (TS21, RT-PCR) PMID:18279309; (TS27, RT-PCR) PMID:18279309; 4 more
- Adam2: (TS28, RT-PCR)
- Tmem129: (TS28, knock-in reporter) PMID:24194600
- Gosr2: (TS28, knock-in reporter) PMID:24194600
- Bbs7: (TS28, RNA in situ) PMID:16602821; (TS23, RNA in situ) PMID:16602821; 1 more
- Apbb1: (TS22, RNA in situ) PMID:14681479; (TS23, RNA in situ) PMID:21267068
- Cryge: (TS28, RNA in situ) PMID:16602821; (TS23, RNA in situ) PMID:16602821
- Lep: (TS28, RT-PCR)
- Acp2: (TS21, RNA in situ) PMID:1506664; (TS28, RNA in situ) PMID:16602821; 3 more
- Gpr183: (TS23, RNA in situ) PMID:16602821; (TS28, RNA in situ) PMID:16602821
- Mepce: (TS28, knock-in reporter) PMID:24194600
- Ext2: (TS28, RNA in situ) PMID:16602821; (TS22, RNA in situ) PMID:14681479; 1 more
- Hoxc5: (TS20, RNA in situ) PMID:1363091; (TS20, RNA in situ) PMID:1976088; 4 more
- Igfbp7: (TS28, RT-PCR)
- Pfn1: (TS20, immunohistochemistry) PMID:31611772; (TS22, immunohistochemistry) PMID:31611772
- Or8b39: (TS28, RNA in situ) PMID:16602821; (TS23, RNA in situ) PMID:16602821
- Gprc5b: (TS28, knock-in reporter) PMID:24194600
- Fem1a (fem 1 homolog a): (TS23, RNA in situ) PMID:16602821; (TS28, RNA in situ) PMID:16602821
- Celsr2: (TS23, RNA in situ) PMID:21267068; (TS21, RNA in situ) PMID:11677057; 1 more
- Med11: (TS28, knock-in reporter) PMID:24194600
- Gys1: (TS22, RNA in situ) PMID:14681479
- Sars2: (TS22, RNA in situ) PMID:14681479
- Frmd4b: (TS28, knock-in reporter) PMID:24194600
- Lzts3 (leucine zipper, putative tumor suppressor family member 3): (TS28, RNA in situ) PMID:16602821; (TS23, RNA in situ) PMID:16602821
- Sgta: (TS28, knock-in reporter) PMID:24194600
- Srek1ip1: (TS27, RNA in situ) PMID:16033648; (TS21, RNA in situ) PMID:16033648
- Sema6d: (TS23, RNA in situ) PMID:16602821; (TS28, RNA in situ) PMID:16602821; 1 more
- Tmsb4x: (TS20, RNA in situ) PMID:7739809
- Nfkb1: (TS22, RNA in situ) PMID:14681479; (TS27, RNA in situ) PMID:15618518
- Rassf8: (TS23, RNA in situ) PMID:20514026; (TS28, knock-in reporter) PMID:24194600
- Lpar3: (TS23, RNA in situ) PMID:16602821; (TS28, RNA in situ) PMID:16602821
- Itgam: (TS28, RT-PCR) PMID:11005868
- Nr4a3: (TS27, RNA in situ) PMID:15618518; (TS21, RNA in situ) PMID:15618518
- Arhgef7 (Rho guanine nucleotide exchange factor): (TS23, RNA in situ) PMID:16602821; (TS28, RNA in situ) PMID:16602821
- Prkaa1 (protein kinase, AMP-activated, alpha 1 catalytic subunit): (TS28, immunohistochemistry) PMID:10098881
- 2010015M23Rik: (TS21, RNA in situ) PMID:16033648; (TS27, RNA in situ) PMID:16033648
- Strbp: (TS27, RNA in situ) PMID:16033648; (TS23, RNA in situ) PMID:21267068; 1 more
- Wiz: (TS23, RNA in situ) PMID:16602821; (TS28, RNA in situ) PMID:16602821
- Hs3st2: (TS22, RNA in situ) PMID:14681479
- Prelid2: (TS21, RNA in situ) PMID:19847657
- Cmklr1: (TS23, RNA in situ) PMID:16602821; (TS28, RNA in situ) PMID:16602821; 1 more
- Spag17: (TS28, knock-in reporter) PMID:24194600
- Oprd1: (TS25, RNA in situ) PMID:9502813; (TS28, RT-PCR); 1 more
- Wt1: (TS20, RNA in situ) PMID:8382938; (TS22, RNA in situ) PMID:14681479; 3 more
- Fem1c: (TS28, RNA in situ) PMID:16602821; (TS23, RNA in situ) PMID:16602821
- Rbm18 (RNA binding motif protein 18): (TS21, RNA in situ) PMID:16033648
- Ddr1 (discoidin domain receptor family, member 1): (TS28, RNA in situ) PMID:16602821; (TS23, RNA in situ) PMID:16602821
- Twist1: (TS23, RNA in situ) PMID:16602821; (TS28, RNA in situ) PMID:16602821
- Cntn4 (contactin 4): (TS23, RNA in situ) PMID:25826454; (TS23, RNA in situ) PMID:16602821; 1 more
- Anapc11: (TS21, RNA in situ) PMID:15618518
- Atg5: (TS28, RNA in situ) PMID:16602821; (TS23, RNA in situ) PMID:16602821
- Hkdc1: (TS22, RNA in situ) PMID:14681479
- Npm3: (TS20, RT-PCR) PMID:38280229; (TS28, RT-PCR) PMID:38280229; 1 more
- Mcm2: (TS27, immunohistochemistry) PMID:37371026; (TS24, immunohistochemistry) PMID:37371026; 2 more
- Ciz1: (TS27, RT-PCR) PMID:27163549; (TS23, RT-PCR) PMID:27163549; 2 more
- Eif2b3: (TS28, RNA in situ) PMID:16602821; (TS23, RNA in situ) PMID:16602821
- Acadsb: (TS22, RNA in situ) PMID:14681479
- Dnal4: (TS23, RNA in situ) PMID:16602821; (TS28, RNA in situ) PMID:16602821
- Epb41l3: (TS28, RNA in situ) PMID:16602821; (TS23, RNA in situ) PMID:16602821
- Cxcr6: (TS28, RNA in situ) PMID:16602821; (TS23, RNA in situ) PMID:16602821
- Tub: (TS24, RNA in situ) PMID:9700199; (TS20, RNA in situ) PMID:9700199
- Gria1: (TS22, RNA in situ) PMID:17953485; (TS22, RNA in situ) PMID:14681479; 1 more
- Trank1 (tetratricopeptide repeat and ankyrin repeat containing 1): (TS23, RNA in situ) PMID:21267068
- Jam3: (TS28, knock-in reporter) PMID:24194600
- Gabrb2: (TS23, RNA in situ) PMID:16602821; (TS28, RNA in situ) PMID:16602821; 2 more
- Esr2: (TS27, RNA in situ) PMID:15618518
- Cacng4: (TS28, knock-in reporter); (TS20, knock-in reporter) PMID:15677329; 2 more
- Gna11: (TS28, knock-in reporter) PMID:24194600
- Unc13b: (TS28, RNA in situ) PMID:16602821; (TS23, RNA in situ) PMID:16602821
- Tnk2: (TS28, RNA in situ) PMID:16602821; (TS23, RNA in situ) PMID:21267068; 1 more
- Lmbr1l: (TS28, RT-PCR); (TS28, knock-in reporter)
- Mid2: (TS22, RNA in situ) PMID:14681479
- Bmp5: (TS28, RNA in situ) PMID:16602821
- Pdxk: (TS22, RNA in situ) PMID:14681479
- Macir: (TS28, knock-in reporter) PMID:24194600
- Dpysl3: (TS22, RNA in situ) PMID:14681479
- Camta2: (TS23, RNA in situ) PMID:21267068
- Usp2: (TS28, knock-in reporter) PMID:24194600
- Syt2: (TS22, RNA in situ) PMID:14681479
- Xrcc1: (TS28, RT-PCR)
- Mirc35hg: (TS28, RT-PCR) PMID:28819115
- Actg1: (TS23, RNA in situ) PMID:16602821; (TS28, knock-in reporter) PMID:24194600; 1 more
- Idh1 (isocitrate dehydrogenase 1 (NADP+), soluble): (TS22, RNA in situ) PMID:14681479; (TS23, RNA in situ) PMID:21267068
- Hepacam (hepatocyte cell adhesion molecule): (TS22, RNA in situ) PMID:14681479; (TS22, RNA in situ) PMID:17953485
- Tbc1d24: (TS22, RNA in situ) PMID:26668325; (TS23, RNA in situ) PMID:21267068; 1 more
- Stam: (TS20, immunohistochemistry) PMID:27161150; (TS28, RT-PCR) PMID:26115514; 1 more
- Dhx29: (TS28, knock-in reporter) PMID:24194600
- Erdr1y: (TS28, RNA in situ) PMID:16602821; (TS23, RNA in situ) PMID:16602821
- Ppp1r15a: (TS20, RNA in situ) PMID:12824288
- Hes5: (TS27, RNA in situ) PMID:15618518; (TS27, RNA in situ) PMID:19741146; 6 more
- Eif3b: (TS21, RNA in situ) PMID:16033648; (TS27, RNA in situ) PMID:16033648
- Tlx2: (TS21, RNA in situ) PMID:15618518
- Yars1: (TS22, RNA in situ) PMID:14681479
- Pnma8b (PNMA family member 8B): (TS23, RNA in situ) PMID:21267068
- Kcnh2: (TS28, RNase protection) PMID:14643686; (TS21, RNA in situ) PMID:14643686
- Snx30: (TS22, RNA in situ) PMID:14681479
- Psen1: (TS23, RNA in situ) PMID:16602821; (TS28, RT-PCR); 2 more
- Spag5: (TS22, RNA in situ) PMID:14681479
- Agpat3: (TS22, RNA in situ) PMID:14681479
- Kdm5b: (TS21, RNA in situ) PMID:15618518
- Dctn2: (TS28, knock-in reporter) PMID:24194600
- Kctd18: (TS28, RNA in situ) PMID:16602821; (TS23, RNA in situ) PMID:16602821
- Chgb: (TS23, RNA in situ) PMID:16602821; (TS23, RNA in situ) PMID:21267068; 2 more
- Jun: (TS28, RT-PCR); (TS22, RNA in situ) PMID:14681479
- Enah: (TS23, RNA in situ) PMID:16602821; (TS28, RNA in situ) PMID:16602821; 1 more
- Galr1: (TS28, RT-PCR)
- Klf9: (TS27, RT-PCR) PMID:27381259; (TS28, knock-in reporter) PMID:24194600
- Sox18: (TS28, knock-in reporter) PMID:24194600
- Rrm2: (TS22, RNA in situ) PMID:14681479; (TS23, RNA in situ) PMID:21267068
- Ghrh (growth hormone releasing hormone): (TS28, RT-PCR); (TS22, RNA in situ) PMID:14681479
- Nrxn2: (TS20, RNA in situ) PMID:7722633
- Gstt1: (TS22, RNA in situ) PMID:14681479
- Auts2: (TS22, RNA in situ) PMID:14681479
- Vps25 (vacuolar protein sorting 25): (TS28, knock-in reporter) PMID:24194600
- Ndel1: (TS22, RNA in situ) PMID:14681479
- Nudt9: (TS28, RNA in situ) PMID:16602821; (TS23, RNA in situ) PMID:16602821
- Cnnm2: (TS28, RNA in situ) PMID:16602821; (TS23, RNA in situ) PMID:16602821
- Klk7: (TS23, RNA in situ) PMID:21267068
